Gene set: PMC6308911-mmc1.xlsx-ENCODE IR IGH NGH-Unnamed 28 INSR
Species: Homo sapiens
Database: Enrichr library Rummagene kinases
Study: PMC6308911
Set type: gene sets mined from supplementary tables of open-access papers
Resource: https://rummagene.com/

Genes (66):
- ACVR2A (activin A receptor type 2A)
- ADAM33 (ADAM metallopeptidase domain 33)
- ANK3 (ankyrin 3)
- APOL1 (apolipoprotein L1)
- APOL2 (apolipoprotein L2)
- AR (androgen receptor)
- AVPR1A (arginine vasopressin receptor 1A)
- CD302 (CD302 molecule)
- CEP290 (centrosomal protein 290)
- COL7A1 (collagen type VII alpha 1 chain)
- CRISPLD2 (cysteine rich secretory protein LCCL domain containing 2)
- CRYAB (crystallin alpha B)
- CYP7B1 (cytochrome P450 family 7 subfamily B member 1)
- DAB1 (DAB adaptor protein 1)
- DNASE1L1 (deoxyribonuclease 1 like 1)
- DUSP2 (dual specificity phosphatase 2)
- EEF1A2 (eukaryotic translation elongation factor 1 alpha 2)
- EGFL6 (EGF like domain multiple 6)
- EPHB3 (EPH receptor B3)
- EPHX2 (epoxide hydrolase 2)
- F3 (coagulation factor III, tissue factor)
- FRAS1 (Fraser extracellular matrix complex subunit 1)
- GABRA5 (gamma-aminobutyric acid type A receptor subunit alpha5)
- GNG11 (G protein subunit gamma 11)
- GPRC5C (G protein-coupled receptor class C group 5 member C)
- HNRNPA2B1 (heterogeneous nuclear ribonucleoprotein A2/B1)
- HOPX (HOP homeobox)
- IGF2BP1 (insulin like growth factor 2 mRNA binding protein 1)
- IGSF10 (immunoglobulin superfamily member 10)
- IL17RE (interleukin 17 receptor E)
- KIT (KIT proto-oncogene, receptor tyrosine kinase)
- LARP6 (La ribonucleoprotein 6, translational regulator)
- LEP (leptin)
- LGI4 (leucine rich repeat LGI family member 4)
- LRFN4 (leucine rich repeat and fibronectin type III domain containing 4)
- MAF (MAF bZIP transcription factor)
- MET (MET proto-oncogene, receptor tyrosine kinase)
- MMP17 (matrix metallopeptidase 17)
- MTUS1 (microtubule associated scaffold protein 1)
- MX1 (MX dynamin like GTPase 1)
- MX2 (MX dynamin like GTPase 2)
- MYH2 (myosin heavy chain 2)
- OLFM2 (olfactomedin 2)
- PCDH9 (protocadherin 9)
- PDE3A (phosphodiesterase 3A)
- PLXDC2 (plexin domain containing 2)
- RARRES2 (retinoic acid receptor responder 2)
- RBMS3 (RNA binding motif single stranded interacting protein 3)
- RUNX1T1 (RUNX1 partner transcriptional co-repressor 1)
- SDK1 (sidekick cell adhesion molecule 1)
- SERPINB9 (serpin family B member 9)
- SFRP2 (secreted frizzled related protein 2)
- SFRP4 (secreted frizzled related protein 4)
- SLC16A12 (solute carrier family 16 member 12)
- SLC35A3 (solute carrier family 35 member A3)
- SLCO4C1 (solute carrier organic anion transporter family member 4C1)
- SMPDL3A (sphingomyelin phosphodiesterase acid like 3A)
- SNRPE (small nuclear ribonucleoprotein polypeptide E)
- SPATA13 (spermatogenesis associated 13)
- SPOCD1 (SPOC domain containing 1)
- TBC1D1 (TBC1 domain family member 1)
- TGFBR1 (transforming growth factor beta receptor 1)
- TLR3 (toll like receptor 3)
- TMEM119 (transmembrane protein 119)
- TPM2 (tropomyosin 2)
- XRCC1 (X-ray repair cross complementing 1)
